Gene list: MMADHC
Species: Homo sapiens
Database: Harmonizome dataset Pathway Commons Protein-Protein Interactions
Description: methylmalonic aciduria (cobalamin deficiency) cblD type, with homocystinuria. This gene encodes a mitochondrial protein that is involved in an early step of vitamin B12 metabolism. Vitamin B12 (cobalamin) is essential for normal development and survival in humans. Mutations in this gene cause methylmalonic aciduria and homocystinuria type cblD (MMADHC), a disorder of cobalamin metabolism that is characterized by decreased levels of the coenzymes adenosylcobalamin and methylcobalamin. Pseudogenes have been identified on chromosomes 11 and X.[provided by RefSeq, Nov 2008] (NCBI Entrez Gene Database, 27249)
Link: http://www.ncbi.nlm.nih.gov/gene/27249
Set type: interacting protein
Association: protein-protein associations from low-throughput or high-throughput protein-protein interaction data
Measurement: association by data aggregation

Genes (2):
NRF1, MMACHC
